Organism: Schizosaccharomyces pombe
Source: PomBase single-locus phenotype annotations

Genes whose perturbation gives this phenotype (3):
- apq12 (nuclear membrane organization protein Apq12): apq12delta (deletion, microscopy) PMID:32502403
- imp1 (importin alpha family nuclear import signal receptor adaptor Imp1): imp1delta (deletion, microscopy) PMID:32502403
- ptp4 (phosphatidate cytidylyltransferase Ptp4): ptp4delta (deletion, microscopy) PMID:36695178

Phenotype: abolished nuclear envelope division
A cellular process phenotype observed in the vegetative growth phase of the life cycle in which nuclear envelope division does not occur. Nuclear envelope division takes place at the end of mitosis; the nuclear envelope undergoes localized breakdown in the nuclear bridge midzone and the ends are sealed and retrieved into the envelopes of the separated daughter nuclei. When nuclear envelope division does not occur, the two DNA masses remain linked by the nuclear bridge, and may coalesce back into a single nucleus.
Identifier: FYPO:0007546
Synonyms: abolished NE division; abolished nuclear envelope division during vegetative growth; failed nuclear envelope division; nuclear envelope division abolished
Parent terms: is a abnormal nuclear envelope organization
